# decreased vegetative cell population viability on glycerol carbon source

Organism: Schizosaccharomyces pombe
Source: PomBase single-locus phenotype annotations

A vegetative cell population phenotype in which a lower than normal proportion of cells is viable when the medium contains glycerol as carbon source. In High Throughput Phenotyping this is typically assessed using phloxine as a dye.

Genes whose perturbation gives this phenotype (3):
- clg1 (cyclin Clg1): clg1delta (deletion, cell viability assay) PMID:34984977
- cmr2 (AMP binding enzyme): cmr2delta (deletion, cell growth assay) PMID:34984977
- rdl2 (thiosulfate sulfurtransferase Rdl2): rdl2delta (deletion, cell viability assay) PMID:34984977

Identifier: FYPO:0009013
Parent terms: is a decreased vegetative cell population viability
